Organism: Saccharomyces cerevisiae S288C
Source: Saccharomyces Genome Database phenotype annotations

Genes whose perturbation gives this phenotype (1):
- ENA1 (Na(+)/Li(+)-exporting P-type ATPase ENA1): overexpression, homozygous diploid, integration of a single copy of S288C's functional ENA1 gene suppresses the ability of Σ1278b to for PMID:40317084

Phenotype: pseudohyphal growth: absent (sodium chloride)
Parent terms: is a pseudohyphal growth: absent
